Organism: Rattus norvegicus
Source: miEAA, GO Annotations indirect mature

microRNAs (18):
- rno-miR-124-3p
- rno-miR-132-3p
- rno-miR-133a-3p
- rno-miR-133a-5p
- rno-miR-133b-3p
- rno-miR-141-3p
- rno-miR-150-5p
- rno-miR-200a-3p
- rno-miR-21-3p
- rno-miR-212-3p
- rno-miR-221-5p
- rno-miR-26b-5p
- rno-miR-29a-3p
- rno-miR-29b-3p
- rno-miR-30c-5p
- rno-miR-335
- rno-miR-450a-5p
- rno-miR-9a-5p

microRNA set: cell adhesion (GO:0007155)
